# chemical compound accumulation: decreased (thiol)

Organism: Saccharomyces cerevisiae S288C
Source: Saccharomyces Genome Database phenotype annotations

Genes whose perturbation gives this phenotype (1):
- YAP1 (DNA-binding transcription factor YAP1): null, classical genetics, 27% less free-thiols than wt PMID:31811499

Parent terms: is a chemical compound accumulation: decreased
